Set: LINC02013
Species: Homo sapiens
Database: Enrichr library lncHUB lncRNA Co-Expression
Set type: genes whose expression correlates most with the named gene across public RNA-seq samples
Resource: https://amp.pharm.mssm.edu/lnchub/

Genes (100):
HEY2, OR51V1, CMTM6, FGFRL1, ADRA2C, IER5L, KCNK15, GMNC, CDKN2A, MAEA, RNF122, RPS10, FGF18, HOXD3, RPL23A, FAM90A1, RPL32, MED26, CMTM7, KDM1A, RPL18A, IRF2BPL, RESF1, C2orf15, NSD2,
TACC3, COL9A1, WT1, KLHL14, MED25, ZNF414, AHDC1, CLDN3, HOOK2, FAM171A2, DYRK1B, ZNF679, MTA1, RFX1, ZSWIM4, TEX55, CDH18, IFT70B, OR5D14, AGBL5, MEIS1, RAVER1, DCAF15, CEBPD, TBX19,
EHMT2, RPL5, UBE2E3, RPS7, PARS2, CIB3, TECR, TRIR, RPS10-NUDT3, CHERP, RPS27A, NELFA, TGIF2, BTF3L4, YIPF2, SINHCAF, CTBP1, MEX3A, SAMD1, SERTM1, SIN3B, PRKCSH, BRD4, HOXB4, SLBP,
RAB34, ZNF579, SOX12, PTBP2, PNRC2, CTXN1, GPR156, CRISP2, PRKRA, RPS26, SOX17, HOXD4, EMX2, BCAM, ZNF503, C19orf44, YJU2B, RPRD2, CARM1, MRPL3, NICOL1, MAP1S, GDI2, FBH1, IMPG2
